Disease: androgen insensitivity syndrome
Species: Homo sapiens
Database: GenCC gene-disease validity submissions
Identifier: MONDO:0019154

Genes (2):
- AR (androgen receptor): definitive (x-linked, Ambry Genetics); strong (x-linked, Labcorp Genetics (formerly Invitae)) PMID:19463997 PMID:23774508; strong (x-linked, Laboratory for Molecular Medicine); definitive (x-linked, G2P); 1 more
- DAAM2 (dishevelled associated activator of morphogenesis 2): limited (autosomal dominant, PanelApp Australia) PMID:36972684
